positive regulation of autophagosome assembly
Caenorhabditis elegans, Gene Ontology annotations

Any process that activates or increases the frequency, rate or extent of autophagic vacuole assembly.

Identifier: GO:2000786
Synonyms: positive regulation of autophagic vacuole assembly; positive regulation of autophagosome biosynthesis; positive regulation of autophagosome formation
Parent terms: is a positive regulation of macroautophagy; is a positive regulation of vacuole organization; is a positive regulation of organelle assembly; is a regulation of autophagosome assembly
Regulates: positively regulates autophagosome assembly
Aspect: biological process
Evidence codes: IBA biological aspect of ancestor; IMP mutant phenotype

Genes annotated directly (4):
- atg-7 (Ubiquitin-like modifier-activating enzyme ATG7): involved in, IMP PMID:24374177
- lgg-1 (Protein lgg-1): involved in, IMP PMID:24374177
- rbg-1 (Rab3 GTPase-activating protein catalytic subunit): involved in, IMP PMID:25495476; IBA
- rsks-1 (Ribosomal protein S6 kinase beta): involved in, IMP PMID:22560223
